congenital megabladder
Homo sapiens, Alliance of Genome Resources disease annotations

A bladder disease characterized by a massively dilated urinary bladder with disruption of the smooth muscle in the wall of the bladder that has material basis in heterozygous mutation in the MYOCD gene on chromosome 17p12.

Identifier: DOID:0112014
Synonyms: MGBL
Parent terms: is a autosomal dominant disease; is a physical disorder; is a bladder disease
Evidence codes: IAGP association of genotype and phenotype; IEA electronic annotation

Associated genes (1):
- MYOCD (myocardin): implicated, IAGP | implicated via orthology, IEA based on Myocd (Mmu)
